# XLOC_006277

Organism: Homo sapiens
Source: LncTarD

Negatively regulated targets (2):
- MMP9 (matrix metallopeptidase 9): Kawasaki disease, cell viability(+); PMID 30674924
- MMP8 (matrix metallopeptidase 8): Kawasaki disease, cell viability(+); PMID 30674924
